# midpiece

Organism: Homo sapiens
Source: Harmonizome dataset GeneRIF Biological Term Annotations
Set type: biological term
Association: gene-biological term associations from literature-supported statements describing functions of genes
Measurement: association by literature curation

Genes (11):
MUSK, AGRN, SLC25A31, GRIN2B, PASK, EEF1A1, PLA2G2D, SLC1A2, GNAT3, GNA12, CASP3
